Relations of Homo sapiens TRAPPC5 in curated interaction databases, through Pathway Commons

TRAPPC5 interacts with A2M (IntAct/BioGRID) [PMID 21163940]; AATK (IntAct/BioGRID) [PMID 35384245]; ACAA1 (BioGRID) [PMID 22939629]; ADI1 (BioGRID) [PMID 33961781]; ANP32CP (BioGRID) [PMID 33961781]; AQP3 (BioGRID) [PMID 33961781]; ATG9A (BioGRID) [PMID 34369648]; BACE1 (IntAct) [PMID 20354142]; BCL2L14 (IntAct/BioGRID) [PMID 26186194, 28514442, 30833792, 33961781]; BTBD1 (IntAct/BioGRID) [PMID 28514442]; CABS1 (IntAct/BioGRID) [PMID 26186194, 28514442, 33961781]; CCNDBP1 (IntAct/BioGRID) [PMID 25416956, 31515488, 32296183]; CNPY3 (BioGRID) [PMID 36966971]; DIPK1A (BioGRID) [PMID 33961781]; EGFR (BioGRID) [PMID 24797263]; EPHA5 (IntAct/BioGRID) [PMID 35384245]; ERGIC3 (IntAct/BioGRID) [PMID 28514442]; FAM174A (IntAct/BioGRID) [PMID 28514442]; GAB2 (BioGRID) [PMID 33961781]; GLB1 (IntAct/BioGRID) [PMID 28514442]; HMG20A (IntAct/BioGRID) [PMID 32296183]; HOXB6 (BioGRID) [PMID 33961781]; IFITM3 (BioGRID) [PMID 34709727]; IFNA6 (BioGRID) [PMID 33961781]; IL13RA2 (IntAct/BioGRID) [PMID 28514442, 33961781].
TRAPPC5 interacts with ITGA8 (BioGRID) [PMID 33961781]; KANK4 (IntAct/BioGRID) [PMID 28514442, 33961781]; KCNK3 (IntAct) [PMID 36012204]; KLRD1 (BioGRID) [PMID 33961781]; LAMP1 (IntAct/BioGRID) [PMID 29568061]; LYPD3 (IntAct/BioGRID) [PMID 26186194, 28514442]; MCM2 (BioGRID) [PMID 25963833]; MED20 (IntAct/BioGRID) [PMID 25281560]; NANOG (BioGRID) [PMID 26687479]; NPY2R (IntAct/BioGRID) [PMID 28514442]; OPTN (BioGRID) [PMID 30833792]; P2RY6 (IntAct/BioGRID) [PMID 30833792]; PCDHGB1 (IntAct/BioGRID) [PMID 28514442]; PLEC (IntAct/BioGRID) [PMID 30021884]; PLEKHA4 (BioGRID) [PMID 31091453]; POU5F1 (BioGRID) [PMID 26687479]; PRAMEF17 (BioGRID) [PMID 33961781]; PRKN (BioGRID) [PMID 35256949]; PTCH1 (BioGRID) [PMID 26885983]; PTGR3 (BioGRID) [PMID 33961781]; RAB3IP (IntAct) [PMID 21273506]; RAB43 (BioGRID) [PMID 33961781]; RANBP17 (BioGRID) [PMID 22939629]; RECQL4 (BioGRID) [PMID 29229926]; RIGI (BioGRID) [PMID 32513696].
TRAPPC5 interacts with RUFY4 (BioGRID) [PMID 33961781]; S100A6 (BioGRID) [PMID 33961781]; SLC18A2 (BioGRID) [PMID 33961781]; SLC22A4 (BioGRID) [PMID 33961781]; SLC2A9 (BioGRID) [PMID 33961781]; STMN4 (IntAct/BioGRID) [PMID 28514442, 33961781]; TBC1D14 (IntAct/BioGRID) [PMID 28514442, 33961781]; TESMIN (BioGRID) [PMID 33961781]; TGOLN2 (IntAct/BioGRID) [PMID 29568061]; TPCN2 (IntAct/BioGRID) [PMID 28514442, 33961781]; TRAPPC1 (IntAct/BioGRID) [PMID 28514442, 33961781, 35271311]; TRAPPC10 (IntAct/BioGRID) [PMID 21525244, 28514442, 33961781]; TRAPPC11 (IntAct/BioGRID) [PMID 28514442, 33961781, 35271311]; TRAPPC12 (IntAct/BioGRID) [PMID 26186194, 28514442, 33961781]; TRAPPC13 (IntAct/BioGRID) [PMID 28514442, 33961781]; TRAPPC14 (IntAct/BioGRID) [PMID 28514442, 33961781]; TRAPPC2 (IntAct/BioGRID) [PMID 21525244, 28514442, 32296183, 33961781, 35271311]; TRAPPC2B (IntAct/BioGRID) [PMID 21525244, 28514442, 32296183, 33961781, 35271311]; TRAPPC2L (IntAct/BioGRID) [PMID 28514442, 33961781]; TRAPPC3 (IntAct/BioGRID) [PMID 21525244, 26344197, 28514442, 32296183, 33961781]; TRAPPC3L (BioGRID) [PMID 21525244]; TRAPPC4 (IntAct/BioGRID) [PMID 28514442, 33961781]; TRAPPC6A (IntAct/BioGRID) [PMID 28514442, 33961781]; TRAPPC6B (IntAct/BioGRID) [PMID 28514442, 33961781]; TRAPPC8 (IntAct/BioGRID) [PMID 28514442, 33961781].
TRAPPC5 interacts with TRAPPC9 (IntAct/BioGRID) [PMID 28514442, 33961781]; TRIM67 (BioGRID) [PMID 36215168]; UBXN6 (BioGRID) [PMID 33961781]; ZRANB1 (BioGRID) [PMID 35944360].
TRAPPC5 is in a complex with TRAPPC1 (IntAct/CORUM) [PMID 14681455, 21525244, 24917561, 27066478]; TRAPPC10 (IntAct/CORUM) [PMID 14681455, 21525244, 24917561, 27066478]; TRAPPC11 (IntAct/CORUM) [PMID 14681455, 21525244, 24917561, 27066478]; TRAPPC12 (IntAct/CORUM) [PMID 14681455, 21525244, 24917561, 27066478]; TRAPPC13 (IntAct) [PMID 14681455, 24917561, 27066478]; TRAPPC2 (IntAct/CORUM) [PMID 14681455, 21525244, 24917561, 27066478]; TRAPPC2B (IntAct) [PMID 14681455, 24917561, 27066478]; TRAPPC2L (IntAct/CORUM) [PMID 14681455, 21525244, 24917561, 27066478]; TRAPPC3 (IntAct/CORUM) [PMID 14681455, 21525244, 24917561, 27066478]; TRAPPC3L (CORUM) [PMID 21525244]; TRAPPC4 (IntAct/CORUM) [PMID 14681455, 21525244, 24917561, 27066478]; TRAPPC6A (IntAct/CORUM) [PMID 14681455, 21525244, 24917561, 27066478]; TRAPPC6B (IntAct/CORUM) [PMID 14681455, 21525244, 24917561, 27066478]; TRAPPC8 (IntAct/CORUM) [PMID 14681455, 21525244, 24917561, 27066478]; TRAPPC9 (IntAct/CORUM) [PMID 14681455, 21525244, 24917561, 27066478].